Signature: Pancreas_Cavard09_14genes
Species: Homo sapiens
Database: GeneSigDB
Description: Table 1. List of Wnt/?-catenin-related genes with altered expression in SPN
Tissue: Pancreas
Study organism: Human
Platform: Agilent_Human1Av2
Source paper: PMID 19235837, Table11

Genes (13):
- EDN3 (endothelin 3)
- FZD10 (frizzled class receptor 10)
- FZD7 (frizzled class receptor 7)
- DKK4 (dickkopf Wnt signaling pathway inhibitor 4)
- TCF7 (transcription factor 7)
- JAG1 (jagged canonical Notch ligand 1)
- CTNNB1 (catenin beta 1)
- WIF1 (Wnt inhibitory factor 1)
- TBX3 (T-box transcription factor 3)
- DVL2 (dishevelled segment polarity protein 2)
- AXIN2 (axin 2)
- NOTUM (notum, palmitoleoyl-protein carboxylesterase)
- SP5 (Sp5 transcription factor)
